GO term: cell cycle G2/M phase transition
Species: Homo sapiens
Database: Gene Ontology annotations
Description: The cell cycle process by which a cell in G2 phase commits to M phase.
Identifier: GO:0044839
Parent terms: is a cell cycle phase transition
Child terms with annotated genes: G2/M transition of mitotic cell cycle (45); G2/MI transition of meiotic cell cycle (1)
Aspect: biological process
Evidence codes: IDA direct assay; IMP mutant phenotype

Genes annotated directly (3):
- AURKB (aurora kinase B): involved in, IDA (part of negative regulation of cGAS/STING signaling pathway) PMID:33542149
- AKAP8L (A-kinase anchoring protein 8 like): involved in, IMP PMID:16980585
- AKAP8 (A-kinase anchoring protein 8): involved in, IMP PMID:16980585

Further genes annotated to more specific terms (46):
- BRSK2 (BR serine/threonine kinase 2)
- PLK3 (polo like kinase 3)
- CHEK2 (checkpoint kinase 2)
- USP22 (ubiquitin specific peptidase 22)
- MASTL (microtubule associated serine/threonine kinase like)
- CDK4 (cyclin dependent kinase 4)
- NEK2 (NIMA related kinase 2)
- ENSA (endosulfine alpha)
- ABCB1 (ATP binding cassette subfamily B member 1)
- DNM2 (dynamin 2)
- BIRC5 (baculoviral IAP repeat containing 5)
- PLCB1 (phospholipase C beta 1)
- CDC25A (cell division cycle 25A)
- FOXM1 (forkhead box M1)
- CDC25C (cell division cycle 25C)
- ARPP19 (cAMP regulated phosphoprotein 19)
- BRSK1 (BR serine/threonine kinase 1)
- CDK3 (cyclin dependent kinase 3)
- PLK1 (polo like kinase 1)
- WEE1 (WEE1 G2 checkpoint kinase)
- TAF2 (TATA-box binding protein associated factor 2)
- CCNB1 (cyclin B1)
- CDK6 (cyclin dependent kinase 6)
- CDK10 (cyclin dependent kinase 10)
- KHDRBS1 (KH RNA binding domain containing, signal transduction associated 1)
- TPD52L1 (TPD52 like 1)
- CDK14 (cyclin dependent kinase 14)
- LCMT1 (leucine carboxyl methyltransferase 1)
- CDK1 (cyclin dependent kinase 1)
- NES (nestin)
- KDM8 (lysine demethylase 8 (putative))
- AURKA (aurora kinase A)
- UBE2A (ubiquitin conjugating enzyme E2 A)
- NDC80 (NDC80 kinetochore complex component)
- CCNA2 (cyclin A2)
- FBXL7 (F-box and leucine rich repeat protein 7)
- CDK2 (cyclin dependent kinase 2)
- CCDC57 (coiled-coil domain containing 57)
- PPME1 (protein phosphatase methylesterase 1)
- LATS1 (large tumor suppressor kinase 1)
- PKMYT1 (protein kinase, membrane associated tyrosine/threonine 1)
- MELK (maternal embryonic leucine zipper kinase)
- USH1C (USH1 protein network component harmonin)
- CCNY (cyclin Y)
- CDC25B (cell division cycle 25B)
- FBXL15 (F-box and leucine rich repeat protein 15)
